# pyrimidine nucleobase catabolic process

Organism: Gallus gallus
Source: Gene Ontology annotations
Aspect: biological process
Evidence codes: IBA biological aspect of ancestor; IEA electronic annotation

The chemical reactions and pathways resulting in the breakdown of pyrimidine nucleobases, 1,3-diazine, organic nitrogenous bases.

Genes annotated directly (2):
- DPYD (dihydropyrimidine dehydrogenase): involved in, IEA
- DPYS (dihydropyrimidinase): involved in, IBA

Shown not to apply (3):
- DPYSL3 (dihydropyrimidinase like 3): involved in, IBA
- DPYSL4 (dihydropyrimidinase like 4): involved in, IBA
- DPYSL2 (dihydropyrimidinase like 2): involved in, IBA

Further genes annotated to more specific terms (1):
ALDH6A1

Identifier: GO:0006208
Synonyms: pyrimidine base breakdown; pyrimidine base catabolic process; pyrimidine base catabolism; pyrimidine base degradation
Parent terms: is a pyrimidine nucleobase metabolic process; is a nucleobase catabolic process; is a pyrimidine-containing compound catabolic process
Child terms with annotated genes: thymine catabolic process (2); uracil catabolic process (1)
